Gene list: MP_ABNORMAL_ODONTOBLAST_MORPHOLOGY
Species: Mus musculus
Database: MSigDB 2026.2.Mm, Mammalian Phenotype Ontology
Description: any structural anomaly of the skeletogenic cell on the outer surface of the dental pulp that secretes dentin matrix, is derived from the odontogenic papilla, and develops from a preodontoblast cell
Exact source: MP:0030453

Members (7):
Alpl, Bcl11b, Cpne7, Irx1, Notum, Ssu2, Tnn
